Organism: Homo sapiens
Source: miEAA, miRWalk GO mature

microRNAs (2):
- hsa-miR-335-5p
- hsa-miR-26b-5p

microRNA set: GO0004982 n formyl peptide receptor activity
